AHRR (aryl hydrocarbon receptor repressor)
Homo sapiens, ChEA3 tissue library, lung

Content: genes co-expressed with the factor in samples of this tissue

Co-expressed genes (300):
CTD-2228K2.1, CNTNAP1, PCDHGA11, GPSM1, GPR176, ZEB1, TRAM2, EXT1, PCDHGB5, P3H3, CHRM2, CDK15, PCDHGB3, ANO4, FOXL1, WNT5A, COL12A1, CTHRC1, MXRA8, PCDHGA7, LOXL1, ZC3H7B, FKBP10, MRC2, PCDHGA12,
BACE1, CERCAM, EFEMP2, ARSJ, PCDHGB2, SYDE1, CSDC2, AP2A1, DKK3, LPAR1, SH3BP4, MAP1A, RP11-100G15.7, DRP2, CLMP, FBN1, DUSP5P1, COL6A2, MFGE8, MAGED4B, NID2, SMURF2, RGMB, SALL1, PPM1AP1,
SCARF2, VASN, TMEM158, AK5, GPX8, CHPF2, SEPTIN11, SGCB, CLIP2, PCDHGA2, FZD7, TIMP2, RTL8C, EVA1B, ABL1, SERPINH1, LLGL1, WNT5B, PCDHGB4, PRRX2, PCDH18, NTF3, ZNF469, PCOLCE, AC008522.1,
CD248, GREM1, COL1A1, TWSG1, CLDN11, PLOD1, GABRB1, COL6A1, GPR37, MAN2B2, CLIP3, RIN1, NES, RP1-290F12.3, EMILIN1, COL6A3, MAP4, RP11-1166P10.1, EIF2AK4, PLOD3, FAM20C, POFUT2, KIF7, PRKCA, FLNC,
LOX, PCDHGA4, SCYL1, FZD2, CEND1, SHISAL1, ADGRA2, LOXL2, LTBP1, TTYH3, FMN2, EVI5L, FOXR2, TMTC1, DDR2, SEC24D, MAN1B1, PCDHGC5, CTB-50L17.10, DDB1, PDE5A, COL1A2, FRMD6, ADGRA3, NKX3-2,
BDKRB1, PIK3R2, PFN2, MTSS2, WLS, VAT1L, RP11-1E11.1, ADAMTS2, MARVELD1, ATP8B2, DBN1, SLC2A10, P3H1, GAS6, CHAC1, CPT1C, FAP, EXOC7, MBTPS1, SLC39A13, IRS1, PLPPR2, CCN3, RHBDF1, MAGED1,
LGALS1, PDLIM7, KIRREL1, TRPA1, GALNT5, RTL6, ECM1, FAM114A1, MAGED4, RBFOX2, PXDN, MMP14, KAZALD1, NPR2, F2R, ZMAT3, BAGE5, CBX6, GGT4P, MXRA7, BMP1, OSR1, EPHB2, CALU, FAT1,
SDF4, SYNJ2, TMEM35A, GPC1, PCDHB15, SEC61A1, PCDHGA3, DSEL, BCAR1, FST, NIBAN2, ESPNL, MED22, SCRN1, MAPK12, GLI2, CTBP2P1, PFKM, SLC38A4, CHPF, CORO2B, RECK, LARP6, CKAP4, RPL7A,
TUBB3, ITM2C, SPATS2L, ZBTB47, NT5E, HOXB6, SEMA3A, B3GNT9, WIZ, TGFBI, ZFTA, FOXD1, RP11-589M2.1, TNFRSF10D, GPR173, SCARA3, UBFD1, ITGA11, FBN2, NLGN2, PITX1, FIBCD1, ARHGDIA, FGD1, SCN9A,
SMPD1, TPM4, PARVA, ZDHHC8, PAMR1, CCDC85B, GDF11, LRRC17, SNAI2, STC2, PCDHGB1, EHD2, DIRAS1, ANXA6, EDIL3, CSPG4, APBA1, IGHVIII-38-1, CDC42EP3, DCTN5, ABCA2, ZNF132, SACS, NCS1, MYLK,
PEA15, CD276, KDELR3, ALDH1L2, CIZ1, ZNF804A, TOR4A, KCNF1, RAB23, LZTS2, ANO10, AC009237.11, CARM1, FSCN1, RAB3B, CUL7, FGFRL1, TMEM240, SHBG, RP11-72M10.4, ITGA5, CDH13, CHST14, NSMF, CNP,
RP11-167P23.4, ACO1, NCDN, PAGE5, ERCC2, COL18A1, PTPA, TPM2, COL16A1, CAMSAP1, HDLBP, CDKN1A, MEIS3, USP46, WDR1, ARSB, RAB34, TCEAL7, AFAP1, LRRC41, LAMB1, FOXRED2, SHANK1, IGFBP5, DCTN1
